# larval neuron

Organism: Drosophila melanogaster
Source: Alliance of Genome Resources curated wild-type expression
Further genes annotated only to more specific terms: 463

Neuron that is part of the larval nervous system. Neurons with functional roles in the larva are born during the embryonic phase of neurogenesis and further neurons, with adult-specific roles, are born during the postembryonic phase, which begins during larval development (Lacin and Truman, 2016).

Genes expressed here (67):
- Toll-7 (Toll-7): (embryonic stage 14, RNA in situ) PMID:12617819
- Ptpa (Phosphotyrosyl phosphatase activator): (third instar larval stage, immunohistochemistry) PMID:26586222
- en (engrailed): (embryonic stage 15, in situ reporter) PMID:18296030; (embryonic stage 16, in situ reporter) PMID:18296030; 8 more
- betaTub56D (beta-Tubulin at 56D): (third instar larval stage, in situ reporter)
- Sema1a (Semaphorin 1a): (embryonic stage, RNA in situ) PMID:8269517
- Dr (Drop): (embryonic stage 16, immunohistochemistry) PMID:18296030; (embryonic stage 14, immunohistochemistry) PMID:18296030; 2 more
- wrapper (wrapper): (embryonic stage 16, in situ reporter) PMID:28602954
- shep (alan shepard): (third instar larval stage, immunohistochemistry) PMID:29158441
- Fmr1 (Fragile X messenger ribonucleoprotein 1): (first instar larval stage, immunohistochemistry) PMID:22513101
- Fas2 (Fasciclin 2): (embryonic stage 14, in situ reporter) PMID:20890296
- TBPH (TAR DNA-binding protein-43 homolog): (late embryonic stage, immunohistochemistry) PMID:23727833
- Mical (Molecule interacting with CasL): (embryonic stage 15, immunohistochemistry) PMID:17350233; (embryonic stage 15, RNA in situ) PMID:17350233
- EcR (Ecdysone receptor): (third instar larval stage, in situ reporter) PMID:21425087
- kuz (kuzbanian): (third instar larval stage, in situ reporter)
- Ank2 (Ankyrin 2): (embryonic stage 15, immunohistochemistry) PMID:10844021; (embryonic stage 17, immunohistochemistry) PMID:10844021; 3 more
- fzr (fizzy-related): (embryonic stage 15, in situ reporter) PMID:20890296
- salm (spalt major): (dorsal closure stage, in situ reporter) PMID:18296030; (embryonic stage 14, in situ reporter) PMID:18296030; 4 more
- hb (hunchback): (embryonic stage 16, in situ reporter) PMID:22033538; (embryonic stage 16, RNA in situ) PMID:22033538; 1 more
- trx (trithorax): (third instar larval stage, in situ reporter)
- wech (wech): (embryonic stage 16, RNA in situ) PMID:18069688
- Zif (Zinc-finger protein): (third instar larval stage, immunohistochemistry) PMID:21074726
- Uba5 (Ubiquitin-like activating enzyme 5): (third instar larval stage, in situ reporter) PMID:38079206
- mir-124 (mir-124 stem loop): (embryonic stage 13, in situ reporter) PMID:22347817; (embryonic stage 16, in situ reporter) PMID:22347817; 3 more
- SH3PX1 (SH3 and PX domain containing 1): (wandering third instar larval stage, immunohistochemistry) PMID:26567222; (wandering third instar larval stage, in situ reporter) PMID:26567222
- rpr (reaper): (embryonic stage 17, RNA in situ) PMID:21558369; (embryonic stage 16, RNA in situ) PMID:21558369; 1 more
- vnd (ventral nervous system defective): (embryonic stage 11, immunohistochemistry) PMID:9832511; (embryonic stage, immunohistochemistry) PMID:18795949
- jeb (jelly belly): (larval stage, immunohistochemistry) PMID:26555050
- dlg1 (discs large 1): (embryonic stage 15, immunohistochemistry) PMID:18501681
- Syx1A (Syntaxin 1A): (embryonic stage, RNA in situ) PMID:7834751
- Lim3 (Lim3): (embryonic stage 14, RNA in situ) PMID:9892357
- bun (bunched): (third instar larval stage, in situ reporter)
- bon (bonus): (third instar larval stage, in situ reporter)
- H15 (H15): (embryonic stage 12, in situ reporter) PMID:18296030; (embryonic stage 16, in situ reporter) PMID:18296030; 5 more
- dpn (deadpan): (embryonic stage, protein expression) PMID:1427077; (embryonic stage, in situ reporter) PMID:1427077; 1 more
- mirr (mirror): (embryonic stage 16, in situ reporter) PMID:18296030; (embryonic stage 14, in situ reporter) PMID:18296030; 2 more
- how (held out wings): (larval stage, in situ reporter) PMID:22461565
- GlcAT-P (Glucuronyltransferase P): (third instar larval stage, in situ reporter) PMID:22132223
- Sema2a (Semaphorin 2a): (embryonic stage, transcript expression) PMID:8269517
- zfh2 (Zn finger homeodomain 2): (embryonic stage 16, immunohistochemistry) PMID:18296030; (embryonic stage 14, immunohistochemistry) PMID:18296030; 2 more
- svp (seven up): (embryonic stage 14, in situ reporter) PMID:18296030; (embryonic stage 13, in situ reporter) PMID:18296030; 3 more
- caz (cabeza): (larval stage, in situ reporter) PMID:21881207
- unpg (unplugged): (embryonic stage, in situ reporter) PMID:8582298
- HDAC4 (Histone deacetylase 4): (third instar larval stage, in situ reporter)
- cas (castor): (embryonic stage 14, immunohistochemistry) PMID:18296030; (embryonic stage 16, immunohistochemistry) PMID:18296030; 2 more
- CadN (Cadherin-N): (embryonic stage, northern) PMID:9247265
- gsb-n (gooseberry-neuro): (embryonic stage 12, immunohistochemistry) PMID:8375335; (embryonic stage 13, immunohistochemistry) PMID:8375335; 7 more
- NetA (Netrin-A): (embryonic stage, RNA in situ) PMID:8780645
- sna (snail): (embryonic stage, immunohistochemistry) PMID:8119127
- nSyb (neuronal Synaptobrevin): (third instar larval stage, in situ reporter) PMID:37256074
- ftz (fushi tarazu): (embryonic stage 14, in situ reporter) PMID:18296030; (embryonic stage 16, in situ reporter) PMID:18296030; 2 more
- zfh1 (Zn finger homeodomain 1): (embryonic stage 14, immunohistochemistry) PMID:18296030; (embryonic stage 16, immunohistochemistry) PMID:18296030; 2 more
- pain (painless): (embryonic stage 14, RNA in situ) PMID:18296030; (embryonic stage 15, RNA in situ) PMID:18296030; 1 more
- ebd1 (earthbound 1): (embryonic stage 16, in situ reporter) PMID:21399610; (embryonic stage 16, immunohistochemistry) PMID:21399610; 3 more
- Mmp2 (Matrix metalloproteinase 2): (embryonic stage 15, immunohistochemistry) PMID:18045838
- Eaat1 (Excitatory amino acid transporter 1): (embryonic stage 13, in situ reporter) PMID:18296030; (embryonic stage 16, in situ reporter) PMID:18296030; 5 more
- Ip6k (Inositol hexakisphosphate kinase): (third instar larval stage, in situ reporter)
- TkR99D (Tachykinin-like receptor at 99D): (embryonic stage 14, northern) PMID:1717263; (embryonic stage 16, northern) PMID:1717263; 2 more
- hkb (huckebein): (embryonic stage 15, in situ reporter) PMID:18296030; (embryonic stage 12, in situ reporter) PMID:18296030; 5 more
- pros (prospero): (embryonic stage, immunohistochemistry) PMID:1720353
- gbb (glass bottom boat): (embryonic stage 15, protein expression) PMID:12873382; (embryonic stage 16, protein expression) PMID:12873382; 1 more
- cpo (couch potato): (third instar larval stage, in situ reporter)
- sano (serrano): (third instar larval stage, in situ reporter) PMID:25122890
- nerfin-1 (nervous fingers 1): (embryonic stage 14, immunohistochemistry) PMID:17714701; (embryonic stage 13, RNA in situ) PMID:17714701; 2 more
- Toll-6 (Toll-6): (embryonic stage 10, RNA in situ) PMID:12617819; (embryonic stage 13, RNA in situ) PMID:12617819; 3 more
- mdlc (midlife crisis): (larval stage, immunohistochemistry) PMID:24026126
- Nrx-IV (Neurexin IV): (embryonic stage, RT-PCR) PMID:22461565; (embryonic stage 16, RT-PCR) PMID:22461565
- wg (wingless): (embryonic stage 16, in situ reporter) PMID:18296030; (embryonic stage 13, in situ reporter) PMID:18296030; 2 more

Identifier: FBbt:00001446
Synonyms: embryonic/larval neuron
Parent terms: is a neuron; part of larval nervous system
Child terms with annotated genes: RP neuron (51); PM neuron (1); larval abdominal 1 neuron (4); larval abdominal 2 neuron (4); larval abdominal 3 neuron (5); larval abdominal 4 neuron (4); larval abdominal 5 neuron (6); larval abdominal 6 neuron (11); larval abdominal 7 neuron (3); larval abdominal 8 neuron (3); prothoracic posterior fascicle neuron (1); mesothoracic posterior fascicle neuron (1); larval abdominal intersegmental nerve neuron (45); larval abdominal segmental nerve neuron (36); prothoracic gland innervating neuron (10); embryonic/larval corpus allatum innervating neuron (6); embryonic/larval corpus cardiacum innervating neuron (50); larval NPF neuron (1); larval TrpA1 neuron (3); eye photoreceptor precursor cell (14); larval Drosulfakinin neuron (1); larval lateral horn neuron (1); larval premotor neuron (3); larval neurosecretory neuron (128); larval gut-innervating neuron (55); larval aminergic neuron (47); larval peptidergic neuron (122); larval cholinergic neuron (27); larval GABAergic neuron (21); larval glutamatergic neuron (33); embryonic/larval sensory neuron (186); larval CNS neuron (318); larval PNS neuron (184); larval pacemaker neuron (12)
